Kinase: ARAF (A-Raf proto-oncogene, serine/threonine kinase)
Species: Homo sapiens
Database: KEA3, STRING library
Content: functional partners from STRING

Associated proteins (1494):
HNRNPA2B1, IGFBP7, SLC27A1, CDKN1B, SNX31, CTNNA1, GRIP1, PTPN5, NHERF1, MFSD1, FLOT1, SEC23A, PIDD1, ZFX, PPP3CA, ARL5C, DPM1, UBE2W, BECN1, SYMPK, ASB11, UBIAD1, CD247, SLIT1, CCDC6,
INPP5B, KIF6, PPP2R1A, ABI1, SHC3, BMPR1A, SNX12, DOK7, LATS2, RHEBL1, PRKCA, TMEM47, RBM15B, SH2D1B, NME8, MET, PLCB2, RGL1, MAP3K8, E2F5, BRD2, ARID2, FAT3, G6PD, APBA1,
MDM4, DPY30, YWHAB, HSP90AB1, CBL, MYO9B, PLCH1, EML4, UBE2R2, SGK1, ITGA5, SYNJ2, TENT4A, EIF4E, ACVR1B, KDM6B, DYNC1I2, KAT5, LRIG1, ZHX2, UBE2I, SEPHS1, GEM, ITPKC, TGFB3,
RAB25, SLC27A6, ENO1, ETS1, RAB4B, PPP3R1, PPP4C, CALM2, IDH1, GAPVD1, DBX2, DLD, CYTIP, AZI2, ZFYVE19, SMARCC2, TP53BP2, BPTF, TIRAP, PLCD4, HSPBP1, UBE2O, FBXO42, STK40, RHOT1,
YWHAH, DVL3, NUMB, SCYL1, INPP5D, DVL1, ATF7, PTPN6, DOCK5, DOK2, TP53, PXN, P4HA3, PPP2CB, MEF2D, RRAD, RICTOR, RAB4A, USP53, NTRK2, GATA1, PTPRZ1, NELFCD, PDPK1, SPECC1L,
PAPSS1, TRIM25, AGRN, SLC9A6, DYNC1LI2, MPP1, PTPN14, AP2M1, DUSP4, KIF20A, ARX, PRAM1, GRAPL, NCOA1, STMN4, LONRF2, CDC25B, P4HA2, CRKL, PKN1, SLC27A3, SLC33A2, APC2, FAM174C, KALRN,
LRRK2, RND1, RASSF7, KIT, RALGPS2, FOS, KIF5A, ARL5A, PDGFRA, TERT, ATXN2L, ETNK1, ELK1, LATS1, JAK3, PLCB3, PPP2R5D, PPP2CA, RHOD, PPM1D, ARHGDIB, SHC1, KAT2A, RHOG, DOK4,
UBE2D4, ITGA8, ZFAND6, EZH2, CNPY3, PIM3, IL2, RLF, ANKRD27, UBE2D1, CDK16, ARL4A, MARK3, RAN, PPP2R5C, PALS2, PIK3R4, PTPN12, WHRN, STYXL1, RXRG, RALGPS1, ETV6, IGHV3-15, MTOR,
FGR, PRKCB, GET3, PIK3CG, RPL39, HSPA4L, BCL2L11, ITGAV, SND1, MAPK13, HSFX2, PPM1F, CUL3, EP300, SH3D19, CAT, TAMALIN, PTPRO, PTPN23, LAMTOR2, FLT4, MELK, FOXP2, SLIT3, CSF1R,
PLCB1, VBP1, MYO9A, PIK3CA, NR3C1, HNRNPUL2, CCND3, ZNF362, GCN1, RGS7, MIB1, FNTB, ROCK2, RHEB, PMEL, ELF4, DNAJC10, PDZD7, DOCK4, JAG1, RGS20, LNX1, OS9, UBE2E1, STAT1,
VAV2, CDKN2A, RPS6KA3, CLIC1, FN1, ATAD3B, MRPL16, TNS3, SHANK1, FXR1, ARF5, SREK1, SLC9A1, RGS11, DOCK6, MOSPD3, GDF3, RHOF, PTPN13, RAB42, CMIP, RRAS, PDLIM7, RFFL, IKBKG,
YWHAQ, RGS5, RBM15, MAP3K14, PLA2G4D, PTCH1, TUBA1A, PAX3, PI3, BMP8A, GLIS2, PTPRU, FKBP14, NDUFA6, BCL2L12, STAU1, FOXA1, TRAF3, LEPROTL1, HNF4A, INSM2, DOK5, ILKAP, PIK3CB, TSC1,
MAP3K5, RSPRY1, MRTO4, VAV1, CASK, KLK3, HSF1, RHOC, GTF2F1, MAPK4, RALGDS, RASGRP1, NOTCH2NLA, MSL3, TP53RK, TRIB3, MAP3K4, EIF4EBP1, TNK1, AGTRAP, PLP2, PTPRB, RASA2, HSPA9, ATP11B,
BUB1B-PAK6, TRIM23, RHOBTB1, EIF2AK3, FLT1, SNCA, PFDN4, MAP3K2, PAK2, BAZ1A, ARL15, TBKBP1, DHX9, ALG2, VAPB, DAB2, FRMPD2, GAL, TPTE2, ZBED1, YAP1, UBE2G1, ALG1, PTPRC, PLA2G4F,
CBLB, ZNF462, IL17RD, MON2, CIB1, IRS2, DUSP9, FOXB2, ALG1L2, SLC9A5, MAN2C1, GNL3, SCN2A, TOX, RHOB, KSR2, RGS6, SGMS1, RLIM, GDF1, ZFP3, RGS4, ARHGAP5, MAPK8, IDH2,
ALB, PRDM4, GOLGA3, PLCH2, NCOR1, CDC34, F10, BMP2, GOPC, DOCK3, LAMTOR3, SSH1, RBPJ, KIF9, RXRA, PXYLP1, GDF7, EPO, TXLNG, SH2D1A, GDF6, IP6K1, PDP2, VPREB1, AKR1C4,
TRIM24, ELK3, CUL1, RERGL, PI4KB, HUWE1, ENOX2, ICMT, TAB1, CLK2, DIDO1, SSH3, JADE3, PAK4, ARV1, UBE2E2, ANKHD1, PARP4, RASA4B, CLIP4, RIT2, EML3, ALAS2, RRAGB, BAG1,
ATOH1, KLHL38, JUN, BMP7, EIF4G2, AR, ARL14, GRIN1, ECPAS, SAMSN1, RGS13, PEA15, PRKACB, NEK10, FAF2, NELFB, SH3RF3, DYNC1H1, SEC23B, ATAD2B, UBE2C, SEPHS2, NEDD4, IP6K3, FRS3,
TLX2, CRB1, FLII, FGFR4, CNKSR2, VWF, AGBL5, RERG, MLH1, PDP1, XG, SRF, RAB14, SYNJ2BP, WASL, FBXL19, RNASE10, MAPK6, UGP2, DIS3L, FKBP9, CCND1, GNA15, PTPRD, RAB3A,
PHKA1, CLPB, KDM2A, BARHL2, TSSK6, RBL2, TIPE3, RGS14, SAMD5, ACVR1C, HNRNPA1, XIAP, MAP3K1, PUM2, TCF20, RPL10L, HNF4G, PPP1CA, CD40, INPP5E, PDZK1, DIS3, PKLR, APBB1IP, PRKAA1,
RASGRP2, DLG5, JAK1, EFNA2, HACE1, CDC37, AGK, ANKRD17, INS, PTPN18, ETS2, DOCK1, SMARCA2, BDNF, ARL5B, BTRC, TSSK4, MCM5, WDR83, UAP1, E2F2, PTPRN2, REEP3, PTPN3, FLT3,
DUSP6, A1BG-AS1, AP1S2, CCNA1, RGS16, RHOBTB3, AXIN1, ARRB1, ARL6, ERBB3, CD38, PTEN, CDKN3, RABL2A, IRF7, SLC9A4, DMC1, SLC27A4, CHKA, PPP6C, ITPKB, PLCG1, RGS1, BRAP, STK3,
TXNDC9, CES2, FRAT1, RCE1, RFXANK, LBX2, IGHV3-43D, STAT5B, CTSV, PRKACG, LBX1, ERBB4, RHBDL3, CDKN1A, DERL2, PARD6A, TGFBR2, AKT1, NTF3, JAG2, FGFR3, GPS1, PTPN1, KLC2, RASAL1,
BIRC6, STK10, TGFB1I1, RGL3, WDR64, RAP2A, TLE3, NGF, RHBDL2, PTPA, CYTH4, PBRM1, RAF1, TBC1D25, RASGRP3, LGALS4, KRAS, SORBS3, XPOT, RND3, NF1, HIPK1, ARL11, ZBED4, PPM1B,
PLA2G4B, BRD4, HGS, FKBP4, NHERF2, FKBP1A, MBP, PPM1A, PPP2R3A, KLK9, GALP, PIK3C2A, PPP2R2C, MAP3K13, TAF6L, IL2RG, ACVR1, CCDC22, SMAD2, GNAS, FKBP1B, CSNK2A3, RGS19, RHOV, ARL17A,
DNAJC27, FOXM1, UBE2J1, ARF3, CD207, PTPRH, AMH, MAP2K4, UBE2U, GDF11, MPRIP, MAOB, DNMBP, ZFYVE1, FGG, KNTC1, NFYB, MAPK15, WEE1, PHB2, PDZD11, MYSM1, KMT2D, LAMB2, EYS,
RBL1, DLG4, PARD3B, MYD88, ACVR2B, CASP9, REEP2, INHBB, PTPRF, ZSCAN10, PPM1G, PTPRJ, CASP3, PIN1, UCK1, AMBP, TLX1, LRP1B, ETNK2, DUSP10, RAC3, MAGEA11, CALML6, ZIC3, TSC2,
SPOP, BMPR1B, RARA, HNRNPH2, RB1, ARID1A, ARL10, MAP2K3, TAB3, SLC27A5, DUSP5, UBE2N, HSPH1, VCL, RASL11A, NRAS, TMPRSS2, CDC42BPA, DVL2, APC, HSP90AA1, FGFR2, NCOA3, ABI2, RASA4,
SLCO1B1, RET, USP47, USP7, RPGR, GDF9, CARD11, NFKB2, TUBA1C, MAPK10, RXRB, MEOX2, CRTC2, RAB12, GRB2, PPP2R3B, TSC22D3, ARL8A, REM2, ATAD3A, RASGRP4, RGS2, PPP2R2D, BAD, EDA,
RAD51C, XRCC3, RAB11A, TIMM50, IQGAP1, PDLIM1, INS-IGF2, FAM131B, TRAF7, EGF, LMNA, INHA, KIAA1549, RAB7A, PTK2, ESRP1, TMPRSS9, MFAP2, RRAS2, ZFAND5, CASKIN2, TIMELESS, PPARD, RALBP1, MYO18A,
USP32, SSX2, CDC37L1, RAC1, INPP5K, PATJ, ASB12, VPS35, DIRAS3, RAP1A, EPHA2, PARD3, ABI3, PPP2R5A, KIF22, RHOU, DUSP12, NIM1K, PTPRS, CCNE1, TSSK3, FKBP6, SPRED1, UBE2D2, TPTE,
PI4KA, BAZ1B, CD4, FKBP7, TEF, TAFAZZIN, TGFBR1, CNKSR3, SSH2, ITGA2B, MTHFD2L, ERBIN, DDX47, RIT1, GAK, SHC4, MRO, TRAK1, NOTCH1, PTPRN, BRCA2, ARL1, PPM1K, PP2D1, PTPRR,
SYN3, CES1, RABGGTB, NUMBL, EFEMP1, CAPN2, SYN1, TYR, RPTOR, ATN1, ARFGAP2, WDR5, TGFB1, IRS4, SUPT6H, DUSP1, DIRAS2, RPS27L, RAD51, EFNA1, SIL1, INHBC, NQO1, CALM3, PPP1R12A,
PPM1L, ARL17B, PIK3C2B, DOCK7, RGL2, PRPF6, EFNA3, AKT3, KDM5B, NCALD, UBE2D3, ROCK1, VCP, TAF7L, ACVR2A, TNS1, INHBA, PTPRK, LEFTY2, SAMD12, RHOA, PLD1, RASA1, NFKB1, PRKCH,
DDI2, TIMP3, PPP2R2B, NR2F2, IGF2, LRPAP1, STAT5A, CBX2, ATR, GH2, WWTR1, DSTN, SYNJ1, KIFBP, AKAP9, ALK, IGHV3-11, KIF20B, PTPRQ, UBA1, SLC27A2, KDM2B, MGAT4C, H3-7, IGF1,
SPAST, TLX3, DCUN1D1, PPHLN1, RGS18, KIAA1614, ZNF622, DYRK1B, OTC, SLC12A6, HNRNPH1, CSK, PLEK, RPS6KA2, ARL16, RGS10, RNGTT, MAP2K1, SPRY1, PBX1, RGS21, DOK1, RASD2, MCL1, EFNA4,
FZR1, TRIB2, CEBPA, GRIPAP1, MSTN, LRRC1, PRKCE, TSSK1B, MAP3K15, DYRK2, CNKSR1, YES1, ARL4C, BMP8B, GRK6, EGFLAM, PPTC7, PRKCQ, WAS, BCKDK, PPP1R12B, IGDCC3, SMAD4, BACC1, SYNRG,
ARL3, LEFTY1, MYC, NCOA2, JUND, ABHD17A, CRB2, EFNA5, ZFAND4, PPEF1, FMNL1, NYX, KIF16B, MED15, CCDC120, PFKFB2, PPP2R5E, ATP7A, SHC2, CDKN2B, SPEN, PRKACA, PIM2, FKBP5, EFNB2,
PARD6G, CHD6, HIPK4, RBM10, MAPK14, TNK2, UBE2L6, PLCZ1, CCND2, SFN, CIT, PTPRG, PAK5, KITLG, NFYA, PFDN6, PTPN7, NCKAP1L, PEBP1, FGA, GRID2IP, CAV1, MAP3K11, PLD2, PASK,
VEGFA, MAP2K2, RAP2C, AFF4, HUNK, PIK3R1, RABL2B, CYLD, SSX1, NPM1, NCK1, RABGEF1, CDK12, PPARG, SLC38A5, PBK, AMER1, DUSP21, RPS6KC1, KNDC1, PLCE1, ANXA5, AKT1S1, IPMK, RGS17,
LRIT1, IRAK2, BMP15, ITSN2, MAP4K5, GAB1, GRAP, SMARCA4, FKBP11, CDK2, IGF1R, AKR1C3, BRCA1, FRS2, CDK4, SASH3, MDM2, ASH2L, PTPRM, CTNNB1, UBE2T, MMP1, ZNF182, CD99, FRK,
MAOA, MANF, YWHAE, CREB1, CDK6, MAP3K3, UXT, PAQR3, CPLANE2, CERS1, FOXD3, AGPS, SFMBT1, MPP2, SLC9A7, ARL4D, TIMM44, RAPGEF1, PIK3CD, TRAP1, CDH1, SHOC2, DBX1, GATA2, TLN1,
KDM5A, PIK3C2G, KLK13, RPS6KB1, VASP, BCL2L1, RHOJ, QKI, RGS12, CDC25C, PGR, NF2, SKP1, RAB2A, RIN1, DMD, NOTCH2, FRAT2, RAB7B, UBE2B, NOTCH3, PLEC, CACNA1F, PPP2R2A, LRRC7,
RASL10A, CBLC, TFDP3, ALG1L1P, TSSK2, SOS2, USH1C, ABL1, SLIT2, BOLA2, DERL3, SCNN1B, BMP4, HRAS, FGFR1, SASH1, SLC9A2, RING1, RASD1, RNPEPL1, AP3B1, PTPRT, NTF4, RGS9, GRAP2,
ROS1, PPM1N, PPP3CB, NFKBIA, PIM1, CALM1, PAK1, NKX1-1, CRIPTO, TNS2, FOLH1, PPP5C, CFL1, TRIO, ATG7, ITGB3, PPIP5K1, KIF5B, RAP2B, FBXW11, PHB1, JUNB, JAK2, DIRAS1, VPS51,
PRKCD, FCGR1BP, MAPK12, VAV3, PAK3, LRCH4, RGS3, RAB39A, STAT3, TRRAP, PPEF2, ITGB1, UBE2K, DLGAP2, HPRT1, AGGF1, FYN, UBXN6, PLCD3, PIK3R2, FAM3A, CDC27, SHANK2, DOK6, ARL13B,
CYTH2, GMNN, KDM7A, CRIP3, INF2, ZFAND3, YWHAZ, NEDD4L, FKBP15, IL16, NAP1L1, KMT2B, ATAD3C, ZC3HAV1, MAP3K6, RASL10B, MOCS3, MAP2K5, FKBP2, E2F3, PITPNB, AXIN2, PRKCG, JDP2, KLK4,
RHOH, TNF, CRIP1, TMEM115, KLF5, CHEK1, IVNS1ABP, E2F4, MRAS, PRKAA2, MDK, ZNF157, ATXN2, ARHGAP26, PIGA, CSNK2A1, RHOQ, DOCK2, PPP3CC, CUL2, FOXO3, NSG1, CDC42, PTPN20, SMAD3,
GDF5, TIMP1, RPS6KB2, BMP6, ERAS, HELZ2, FKBP1C, NHERF4, GYS2, GAPDH, BMP10, EGFR, RGL4, RAC2, TADA2B, CSNK2A2, MAP2K7, SIAH2, CTLA4, PTPN22, RPS6, BARHL1, EPB41, RNF41, BMP5,
PPP1R12C, HSPG2, ELF3, RASGEF1B, IGHV4-38-2, BOLA2B, ARL9, GIT1, PTPRE, GLA, MIB2, ATP5F1B, TBX6, MC1R, CFP, DUSP16, SLC11A1, KMT2C, FOXP3, PPARA, PUM1, RBP1, LOX, RASL11B, SLC9A3,
GFPT2, TRIB1, HSFX1, PIK3C3, UBE2E3, LNX2, VENTX, RHOBTB2, RESP18, KLHDC2, ARL8B, SOS1, ZBTB5, RAB2B, E2F6, ACTA2, RASGRF1, ADCK1, RASGRF2, RALB, AKT2, RHBDL1, RASSF1, PTPN2, NODAL,
GRIP2, CRK, GNA11, RAB39B, GNAQ, EGR1, APOA1, BRAF, RGN, MAPK11, RPS6KA5, LRIT3, RALA, FAT1, DNAJC6, NCOA4, UBE2L3, RAD51D, PIK3R5, ZNF618, NTRK1, TSR2, CDK1, UBE2S, PDGFRB,
SDHC, ESYT1, FAM114A2, ATM, CAPNS1, HLX, ARF6, SGK3, ARF1, HGF, HSP90B1, FOXB1, FMN1, MAGI3, NTRK3, GNAI1, PTPN9, PARP1, PSME3, MAPK1, KIF15, AKTIP, UBE2A, ZNF41, GPN2,
RASA3, PPM1E, CYTH3, SRC, MAPK9, PLCB4, IPCEF1, HNRNPDL, REEP4, E2F1, GNA12, WDTC1, PLA2G4E, ZFC3H1, SYNGAP1, RERE, PLCL2, PIP5KL1, MED12, MTHFD2, STK4, LRR1, KIF23, BTBD18, PKM,
HECTD3, CRYZL1, INHBE, WNT1, DUSP7, RPL10, CREBBP, SESTD1, INPPL1, PPP5D1P, PDZD2, FKBP3, PPP1CC, FGF2, TIMP4, CDC42BPB, RND2, RAP1B, KDR, FBXW7, BMP3, RAPGEF2, IGLL5, MSN, ZBED6,
TAF7, TGDS, KDM5C, CRISPLD2, CDC25A, KAT8, MPDZ, SMG1, PPP2R3C, DUSP8, DERL1, PLCD1, FBXO24, OCRL, UBE2Z, PFDN5, FKBP8, SLK, PARD6B, RER1, MAPK7, PPP2R5B, SLC25A16, ARR3, CFL2,
UAP1L1, CHKB, SGMS2, EFNB3, PITPNA, NKX1-2, RACGAP1, BAG4, RAD51B, HSPA4, PRKAG1, PTPN11, SP1, ZBTB22, LRRC59, GALE, YY1, REM1, MITF, ITSN1, CECR2, EFNB1, ARRB2, NR2F1, YWHAG,
PAG1, ARFRP1, RPS6KA1, CSNK2B, BARX2, PLCG2, IRS1, CKM, PPP1CB, GDF10, DOK3, LRGUK, ALG11, ARF4, BARX1, INPP5J, RPS6KA4, PPP2R1B, STK11, DLGAP1, HIPK2, ERLEC1, FOXO4, PHLPP2, STAM2,
GATA5, KSR1, CYTH1, ROBO4, GYS1, ZNF81, CDC42BPG, TGFB2, HSPA5, SLC45A3, SYN2, STK32C, FGB, P4HB, DUSP2, GDF2, FKBP10, SPRY2, GDF15, RHOT2, RAB11B, AP3M2, PTPRA, SLC11A2, PDK3,
RAPGEF6, ESR1, IP6K2, BCL3, ADAMTS9, RGS8, HDAC7, CDC20, KDM6A, PLCL1, MAPK3, RPS6KA6, ERBB2, PLA2G4A, CLCN6, PTPN4, SCRIB, RASL12, PTPN21
